PMC7136425 F8
Homo sapiens, Enrichr library PFOCR Pathways 2023

Study: PMC7136425
Set type: genes read from a pathway figure of a published paper
Resource: https://pfocr.wikipathways.org/

Genes (9):
BAMBI, COL1A2, ICAM1, MYD88, SMAD2, SMAD3, SMAD4, TGFB1, TLR4
